Gene list: NEUTROPENIA
Species: Homo sapiens
Database: Enrichr library Jensen DISEASES Curated 2025
Set type: genes associated with a disease
Resource: http://diseases.jensenlab.org/

Genes (9):
- TCIRG1 (T cell immune regulator 1, ATPase H+ transporting V0 subunit a3)
- VPS45 (vacuolar protein sorting 45 homolog)
- CSF3R (colony stimulating factor 3 receptor)
- ELANE (elastase, neutrophil expressed)
- HAX1 (HCLS1 associated protein X-1)
- JAGN1 (jagunal vesicle mediated transporter 1)
- G6PC3 (glucose-6-phosphatase catalytic subunit 3)
- WAS (WASP actin nucleation promoting factor)
- GFI1 (growth factor independent 1 transcriptional repressor)
